Relations of Homo sapiens MYO16 in curated interaction databases, through Pathway Commons

MYO16 interacts with ACOT9 (IntAct/BioGRID) [PMID 21946561]; AGR2 (BioGRID) [PMID 30575818]; ARHGAP26 (IntAct/BioGRID) [PMID 21946561]; CYFIP1 (IntAct/BioGRID) [PMID 21946561]; CYFIP2 (BioGRID) [PMID 21946561]; ESR2 (IntAct) [PMID 25604459]; FYN (IntAct) [PMID 31413325]; KIRREL3 (IntAct) [PMID 25902260]; NCKAP1 (IntAct/BioGRID) [PMID 21946561]; NRXN1 (IntAct/BioGRID/HPRD) [PMID 12421765]; PIK3R1 (IntAct/BioGRID) [PMID 21946561]; PPP1CA (HPRD) [PMID 11588169]; PPP1CC (HPRD) [PMID 11588169]; TP53 (BioGRID) [PMID 32807901]; TRAF3IP1 (IntAct) [PMID 31413325]; TRIM67 (BioGRID) [PMID 33378226]; TRIM9 (BioGRID) [PMID 33378226].